Gene list: Alkalosis
Species: Homo sapiens
Database: Enrichr library DisGeNET
Set type: genes associated with a disease
Resource: https://www.disgenet.org

Genes (17):
- BSND (barttin CLCNK type accessory subunit beta)
- NOS3 (nitric oxide synthase 3)
- USP8 (ubiquitin specific peptidase 8)
- TRPC4 (transient receptor potential cation channel subfamily C member 4)
- SLC4A4 (solute carrier family 4 member 4)
- SURF1 (SURF1 cytochrome c oxidase assembly factor)
- KCNK2 (potassium two pore domain channel subfamily K member 2)
- PTH (parathyroid hormone)
- TLX2 (T cell leukemia homeobox 2)
- AGT (angiotensinogen)
- GABRA2 (gamma-aminobutyric acid type A receptor subunit alpha2)
- GPHN (gephyrin)
- HMOX1 (heme oxygenase 1)
- CASR (calcium sensing receptor)
- SLC12A3 (solute carrier family 12 member 3)
- AIP (AHR interacting HSP90 co-chaperone)
- CLCNKB (chloride voltage-gated channel Kb)
